Disease: cataract 18
Species: Xenopus tropicalis
Database: Alliance of Genome Resources disease annotations
Description: A cataract that has material basis in homozygous mutation in the FYCO1 gene on chromosome 3p21.3.
Identifier: DOID:0110238
Synonyms: autosomal recessive congenital cataract 2; cataract 18 autosomal recessive; CATC2; CTRCT18; FYCO1-RELATED CONDITION
Parent terms: is a autosomal recessive disease; is a cataract
Evidence codes: IEA electronic annotation

Associated genes (1):
- LOC100486003 (uncharacterized LOC100486003): implicated via orthology, IEA based on FYCO1 (Hsa)
